GO term: rRNA modification
Species: Sus scrofa
Database: Gene Ontology annotations
Description: The covalent alteration of one or more nucleotides within an rRNA molecule to produce an rRNA molecule with a sequence that differs from that coded genetically.
Identifier: GO:0000154
Parent terms: is a rRNA processing; is a RNA modification
Child terms with annotated genes: rRNA pseudouridine synthesis (10); rRNA methylation (19); rRNA acetylation (1)
Aspect: biological process
Evidence codes: IEA electronic annotation

Genes annotated directly: involved in, IEA (5):
- DIMT1 (DIM1 rRNA methyltransferase and ribosome maturation factor)
- METTL25B (methyltransferase like 25B)
- NAT10 (N-acetyltransferase 10)
- TFB1M (transcription factor B1, mitochondrial)
- TFB2M (transcription factor B2, mitochondrial)

Further genes annotated to more specific terms (26):
FDXACB1, NSUN4, MRM2, GAR1, NOP2, MRM1, RPUSD1, TSR3, TRMT112, A0A287B0N5, RPUSD4, RPUSD2, BUD23, NOP10, FBLL1, DKC1, RPUSD3, FBL, FTSJ3, MRM3, METTL15, NHP2, NSUN5, ZCCHC4, NSUN6,
EMG1
